Organism: Rattus norvegicus
Source: Rat Genome Database disease ontology annotations
Evidence codes: ISO sequence orthology

Genes annotated directly (5):
- Usp9x (ubiquitin specific peptidase 9, X-linked): ISO from ClinVar PMID:25741868
- Rit1 (Ras-like without CAAX 1): ISO from ClinVar PMID:25049390
- Ptpn11 (protein tyrosine phosphatase, non-receptor type 11): ISO from ClinVar PMID:15121796
- Sos1 (SOS Ras/Rac guanine nucleotide exchange factor 1): ISO from ClinVar PMID:17143285
- Myo15a (myosin XVA): ISO from ClinVar PMID:21917145

Disease: Biventricular Hypertrophy
Enlargement of the heart, usually indicated by a cardiothoracic ratio above 0.50, involving both heart ventricles.
Identifier: DOID:9000323
Synonyms: BVH
Parent terms: is a Cardiomegaly
